# NONMMUG003867

Organism: Mus musculus
Source: miEAA, NPInter mature

microRNAs (12):
mmu-miR-876-5p, mmu-miR-1962, mmu-miR-153-3p, mmu-miR-485-5p, mmu-miR-19b-3p, mmu-miR-19a-3p, mmu-miR-590-5p, mmu-miR-488-3p, mmu-miR-6341, mmu-miR-448-3p, mmu-miR-6410, mmu-miR-136-5p
